# Zellweger syndrome

Organism: Drosophila melanogaster
Source: Alliance of Genome Resources disease annotations
Evidence codes: IEA electronic annotation

A peroxisomal biogenesis disorder that is characterized by severe neurologic dysfunction, craniofacial abnormalities, and liver dysfunction, and biochemically by the absence of peroxisome and that has material basis in autosomal recessive inheritance of a mutation in the peroxisome biogenesis factor (PEX) genes.

Associated genes (10):
- Abcd3 (ATP binding cassette subfamily D member 3): implicated via orthology, IEA based on ABCD3 (Hsa)
- CG17597 (uncharacterized protein): marker via orthology, IEA based on SCP2 (Hsa)
- ftz-f1 (ftz transcription factor 1): implicated via orthology, IEA based on NR5A1 (Hsa)
- Pex1 (Peroxin 1): implicated, CEA (Pex1<1>) PMID:21669930; CEA (P{lacW}Pex1<s4868>) PMID:21669930 | implicated via orthology, IEA based on PEX1 (Sce), Pex1 (Mmu), pex1 (Dre)
- Pex11ab (Peroxin 11a/b): implicated via orthology, IEA based on Pex11b (Mmu)
- Pex19 (Peroxin 19): implicated, CEA (Pex19<ΔF7>) PMID:29282281 | implicated via orthology, IEA based on PEX19 (Sce)
- Pex2 (Peroxin 2): implicated via orthology, IEA based on pex2 (Dre)
- Pex3 (Peroxin 3): implicated, CEA (Pex3<2>) PMID:24945818; CEA (P{NIG.6859R}unspecified) PMID:24945818
- Pex5 (Peroxin 5): implicated via orthology, IEA based on pex5 (Dre)
- ScpX (Sterol carrier protein X-related thiolase): marker via orthology, IEA based on SCP2 (Hsa)

Further genes annotated to more specific terms (6):
- Pex6 (Peroxin 6)
- Pex10 (Peroxin 10)
- Pex14 (Peroxin 14)
- Pex12 (Peroxin 12)
- Pex16 (Peroxin 16)
- Pex13 (Peroxin 13)

Identifier: DOID:905
Synonyms: cerebro hepato renal syndrome; cerebrohepatorenal syndrome; congenital iron overload; PBD, ZSS; peroxisome biogenesis disorders, Zellweger syndrome spectrum; Zellweger's syndrome
Parent terms: is a autosomal recessive disease; is a peroxisomal biogenesis disorder; is a syndrome; is a liver disease; is a kidney disease; is a Metabolic Brain Diseases, Inborn; is a Multiple Abnormalities
Child terms with annotated genes: peroxisome biogenesis disorder 1A (1); peroxisome biogenesis disorder 2A (1); peroxisome biogenesis disorder 3A (1); peroxisome biogenesis disorder 4A (1); peroxisome biogenesis disorder 5A (1); peroxisome biogenesis disorder 6A (1); peroxisome biogenesis disorder 8A (1); peroxisome biogenesis disorder 10A (1); peroxisome biogenesis disorder 11A (1); peroxisome biogenesis disorder 12A (1); peroxisome biogenesis disorder 13A (1)
